hydrolase activity
Danio rerio, Gene Ontology annotations

Catalysis of the hydrolysis of various bonds, e.g. C-O, C-N, C-C, phosphoric anhydride bonds, etc.

Identifier: GO:0016787
Parent terms: is a catalytic activity
Child terms with annotated genes: peptidase activity (460); hydrolase activity, acting on ester bonds (553); hydrolase activity, acting on glycosyl bonds (104); hydrolase activity, acting on ether bonds (2); hydrolase activity, acting on carbon-nitrogen (but not peptide) bonds (88); hydrolase activity, acting on acid anhydrides (505); hydrolase activity, acting on carbon-carbon bonds (2); hydrolase activity, acting on sulfur-nitrogen bonds (1); serine hydrolase activity (139); protein-phosphatidylethanolamide deconjugating activity (3); hydrolase activity, acting on carbon-sulfur bonds (2); cytosine C-5 DNA demethylase activity (1); palmitoyl hydrolase activity (12)
Aspect: molecular function
Further genes annotated only to more specific terms: 1369
Evidence codes: IBA biological aspect of ancestor; IEA electronic annotation

Genes annotated directly (2):
- aadacl4 (arylacetamide deacetylase like 4): enables, IEA; IBA
- afmid (arylformamidase): enables, IEA; IBA

Genes annotated directly: enables, IEA (398):
rnaseh1 gnpda2 mpped2a ddx52 dhx57 ela3l plcb3 ep400 wrn cdaa tmprss4b dhx32a prss59.2 ptpn23a tmprss7 pnpla7b pla2g4c notum1a chd7 ppp5c ptprfa entpd5b gzm3.3 cela1.3 ndst2a
zgc:100868 pnpla6 ptprjb.1 ptpn18 ppef1 dhx30 blm ssh2a plcb1 ptpro amdhd2 dpysl4 plcb1l gzm3.2 pm20d1.1 si:dkey-21e2.10 si:dkey-266f7.9 ddx61 amdhd1 entpd5a zgc:153169 tmem62 tns3.2 btaf1 ndst1b
ptpdc1b si:ch211-202f3.4 ptpn20 tmprss13a dhx15 capn2l dqx1 pla2g4f.1 ptpn4a ndst3 smarca1 habp2 dusp10 ptprea si:dkey-16l2.17 pnpla2 dbr1 si:dkey-78l4.4 smarca4b ercc3 si:dkeyp-93a5.3 nudt1 josd2 dhx58 dhx37
gzma si:ch211-260p9.3 atrxl ercc6l2 dusp13a dusp16 f7l si:ch1073-280e3.1 si:dkey-152b24.7 chd4b si:ch211-256m1.8 zgc:171509 dnajc6 cpped1 pnpla1 ddx39aa pla2g4cl1 ttf2 entpd1 ovch1 cela1.1 si:ch1073-391i24.1 st14a neil3 skic2
gak rad54l2 ptprna zgc:123217 ptprda ptprc rad54b masp2 si:dkey-78l4.1 notum2 enpp2 wu:fd46g04 ddx3xb dhx35 otub1b si:dkey-238d18.3 epm2a si:dkey-33m11.8 si:ch211-51a6.2 acy1 smarca5 ppp1cb ptpn12 nudt13 cfb
plcd3b tns1a dusp8b capn3a lipea nudt3a zmp:0000000629 ptprua ptpn3 dusp7 plch2a ppef2b zmp:0000001088 enpp2l ptprz1a ddx42 chd2 ndst1a corin ptprsb smpdl3b ptpreb si:dkey-21e2.13 cpxm2 si:ch211-203d1.3
nceh1b.2 dhx36 mov10l1 pla2g4ab ptpn1 f9bl gcdhb tns2a si:dkey-32n7.7 snrnp200 cdc14b plcb4b ptpn6 dusp19a ptpn2a dusp26 vcp recql5 hltf ddx17 si:dkey-103j14.5 nudt19 ptpra ptpn13 procb
rnpepl1 ptpn9a nudt3b nudt9 si:dkey-33m11.7 cndp1 tmprss9 tns2b st14 plcxd2 ptpn21 idi1 tns1b f2 masp1 pm20d1.2 zgc:153118 twnk hfm1 entpd2a.2 plcd1b f10 chd1 ptprh lipeb
zgc:158345 ppef2a ptp4a3b ptpn5 dusp19b dusp1 si:ch211-195b15.8 plcl2 plg ptprbl LOC100150025 ddx23 crmp1 si:dkeyp-50d11.2 srcap smpd1 capn8 ercc6 mpped1 ddx21 ptprnb hgfac tmprss4a si:dkey-21e2.7 asrgl1
plcd4a pnpla8 ddx39b aadac ptprjb.2 ppp1cbl si:dkey-78l4.5 chd5 si:ch211-212d10.1 eif4a2 ptpn4b dhx33 dusp3a ptprdb ppp1cc nudt7 smpdl3a plch2b dusp28 sbno2a ppp3cb brip1 dcps adprm tmprss15
fbh1 mre11a zgc:171592 cdc14aa atrx lyplal1 ptpn9b pla2g6 si:dkey-78l4.10 si:ch211-133n4.9 tasp1 dhx40 ptprz1b nudt8 plcb2 ddx43 nudt18 si:ch1073-184j22.2 si:ch73-55i23.1 ddx24 ptprq dpysl3 si:dkey-152b24.6 dhx29 dusp5
zgc:113265 ca16b si:dkey-21e2.14 plcd4b zgc:123295 gzm3 entpd8 ssh1a si:ch211-202f3.3 si:ch211-223p8.8 si:dkey-78l4.8 ela2 ptp4a1 tmprss13b hspa12b ddx3xa hpn si:dkey-243k1.3 ddx31 zranb3 polq ndst2b nudt4a dhx9 ppp3ca
ddx6 dpysl2b cndp2 notum1b si:ch73-127m5.1 ptprsa tmprss6 ppp2cab ptprr si:dkey-175m17.7 ptprn2 smarca2 tmprss3b chd9 wu:fb58h05 dhx32b ppp3ccb si:dkey-78l4.7 nt5e dusp11 chd3 ptprt swift capn1b ddx20
oplah ptena plcl1 si:ch211-165i18.2 recql4 zgc:101699 zgc:103559 capn12 plcxd1.1 plat nudt15 si:dkey-78l4.2 ddx41 abhd4 entpd4 mpped2 cfi capn5b prss12 ptenb ighmbp2 si:dkey-19b23.12 atxn3 zgc:103586 mppe1
tmprss3a ahcy zgc:158445 ddx4 tmprss5 capn15 ddx10 si:dkey-21e2.11 ythdc2 chd4a tas2r200.1 ptprk ppp4cb si:dkey-21e2.4 gzm3.4 ptprb plch1 dpysl2a dhx34 ssh2b dhx8 cela1.2 ssh1b ppp4ca recql
entpd2b ino80 capn10 smarcal1 gng2 ddx5 helq chd6 upf1 cdadc1 zgc:77752 ppp3cca ptpn22 capn1a pla2g4f.2 fancm si:dkey-85k7.10 nanp plce1 im:7147916 plcb4a cuzd1.1 adat2

Genes annotated directly: enables, IBA (5):
- si:dkey-193c22.1 (si:dkey-193c22.1)
- adtrp
- serhl (serine hydrolase like)
- ephx4 (epoxide hydrolase 4)
- ovca2 (OVCA2 serine hydrolase domain containing)
